# striated muscle cell development

Organism: Homo sapiens
Source: Gene Ontology annotations
Aspect: biological process
Evidence codes: IEA electronic annotation; IEP expression pattern

The process whose specific outcome is the progression of a striated muscle cell over time, from its formation to the mature structure. Striated muscle cells contain fibers that are divided by transverse bands into striations, and cardiac and skeletal muscle are types of striated muscle.

Genes annotated directly (2):
- SDC1 (syndecan 1): involved in, IEP PMID:9566955
- LMOD3 (leiomodin 3): involved in, IEA

Further genes annotated to more specific terms (105):
ACTA1, ACTC1, ACTN2, ADPRHL1, ALPK2, ALPK3, ANKRD1, ASB2, BMP10, BMPR1A, CAPN3, CASQ1, CASQ2, CAV2, CCNB1, CDK1, CFLAR, CNTNAP1, COL6A1, CSRP1, CSRP2, CSRP3, CXADR, FHL2, FHOD3,
FLII, FLNC, GATA4, HEY2, IGF1, ISL1, KLHL40, KLHL41, KRT19, KRT8, LMOD1, LMOD2, LRRC10, MAML1, MEIS1, MIR195, MIR199A1, MIR23A, MIR24-1, MYBPC1, MYBPC2, MYBPC3, MYBPH, MYH11, MYH3,
MYH6, MYL2, MYL9, MYLK3, MYOD1, MYOM1, MYOM2, MYOM3, MYORG, MYOZ1, MYOZ2, MYOZ3, MYPN, NEB, NEBL, NEURL2, NKX2-5, NKX2-6, NPPA, NRAP, OBSCN, OBSL1, PDGFRA, PDGFRB, PDLIM5,
PGM5, PLEC, PPP3CA, PPP3CB, PRICKLE1, PROX1, RYR1, SELENON, SHOX2, SIX4, SKI, SLC8A1, SORBS2, SYNPO2L, TBX18, TBX3, TBX5, TCAP, TMEM182, TMOD1, TMOD2, TMOD3, TMOD4, TNNT1, TNNT2,
TNNT3, TPM1, TTN, VEGFA, WDR1

Identifier: GO:0055002
Parent terms: is a muscle cell development; part of striated muscle cell differentiation
Child terms with annotated genes: myotube cell development (16); myofibril assembly (63); cardiac muscle cell development (50)
